astrocyte activation
Bos taurus, Gene Ontology annotations

A change in morphology and behavior of an astrocyte resulting from exposure to a cytokine, chemokine, cellular ligand, or soluble factor.

Identifier: GO:0048143
Parent terms: is a glial cell activation; part of astrocyte development
Child terms with annotated genes: astrocyte activation involved in immune response (1)
Aspect: biological process
Evidence codes: IBA biological aspect of ancestor; IEA electronic annotation; NAS non-traceable author statement

Genes annotated directly (5):
- AGER (advanced glycosylation end-product specific receptor): involved in, IEA
- CNTF (ciliary neurotrophic factor): involved in, IBA
- IFNG (interferon gamma): involved in, IEA
- S100B (S100 calcium binding protein B): involved in, NAS PMID:11264299
- TNFRSF1A (TNF receptor superfamily member 1A): involved in, IEA

Further genes annotated to more specific terms (1):
- GRN (granulin precursor)
